# leucine-sensitive hypoglycemia of infancy

Organism: Saccharomyces cerevisiae S288C
Source: Alliance of Genome Resources disease annotations
Evidence codes: IEA electronic annotation

An amino acid metabolic disorder characterized by development of hypoglycemia after high-protein feedings or leucine infusion that has material basis in heterozygous mutation in the SUR1 gene on chromosome 11p15.1.

Associated genes (1):
- VMR1 (putative ATP-binding cassette multidrug transporter VMR1): implicated via orthology, IEA based on ABCC8 (Hsa)

Identifier: DOID:0112262
Synonyms: leucine-induced hypoglycemia; LIH
Parent terms: is a autosomal dominant disease; is a amino acid metabolic disorder; is a hypoglycemia
